ZNF131 (zinc finger and BTB domain containing 35)
Homo sapiens, ChEA3 tissue library, skin

Content: genes co-expressed with the factor in samples of this tissue

Co-expressed genes (300):
SEPTIN14P21, RP4-654C18.1, EEF1B2P8, RP11-243J16.8, RP11-224O19.4, TUBB8P2, RPL35P6, RP11-697N18.3, RP11-608O8.2, PRDM15, CAB39P1, RP11-1396O13.2, ZGRF1, ZNF577, RP11-271K11.6, HNRNPA1P5, DTWD1, MTCYBP29, MTCYBP14, RP11-569A2.2, RP13-1056D16.2, GPATCH2L, ENPP7P3, LCTL, DLL4,
ABC7-42404400C24.1, PRKY, ZNF714, RP11-329J18.4, ZNF83, EXOSC9, AC010733.5, MAP3K13, CENPE, ALDH1L1, CSNK1G1, AKIRIN1P1, AC006978.6, HERC4, RP11-454F8.2, CEP112, RPS2P44, CBX5P1, EID3, RP11-709A23.2, RP11-44D5.1, GUSBP3, VPS8, PUS10, IGSF6,
CSPP1, ZNF674, DEPDC4, HAUS3, MMS22L, NOSTRIN, UACA, TMEM186, RBM25, CTC-281F24.3, CFHR1, MRE11P1, C18orf32, IGHVII-30-43, RYR3, MSH5, RP11-632K20.8, CCDC82, IL12RB1, FBXL13, ZNF439, CH17-262O2.2, MCM8, PABIR3, ACBD7,
SNRPCP19, IFT70B, OGN, NIBAN3, AC004824.1, AC004824.2, AP3B2, RUMY3, TMEM145, RASGRP3, USP8, C5AR1, HLA-L, ZNF383, CTD-2568A17.1, ZNF713, NEIL1, C5AR2, ABHD1, AFG2A, THOC2, PGM2L1, KATNBL1, ALG10B, AC074019.2,
SPIB, RP11-339B9.1, SNX14, ZNF292, YAF2, TRMT9B, RSRP1, CEACAM22P, IZUMO2, RP11-124D2.7, FBXO22, SENP6, UBE2CP4, PRAM1, ELMOD3, AC016712.1, SENP7, AC005086.2, OLA1P3, AC073052.1, PCNX4, ADGRD2, AC012454.4, ZNF554, KIF20B,
RPS14P4, ASPM, TTF2, NPHP3, CTD-2521M24.4, PDZD7, C8orf34, CENPC, FCAR, TPTE2P2, BTF3L4, G2E3, RP5-1198O20.5, MTRF1, IGHVII-20-3, FAM227A, MYO18A, RASL10B, SLX4IP, NCMAP, DIRAS2, LRMDA, AL645728.1, AC090154.1, STMND1,
FAM153CP, SCIMP, TLNRD1, TSLIG3C, TRPM6, CCDC18, ST18, HAMP, ZNF226, ZNF793, TBC1D30, TARS3, NOL9, MRE11, ADAMTS6, SMYD4, UBA6, BNIP3P37, AC083875.2, CTRC, GLS, RP11-586D19.1, MEFV, ZNF785, AC131263.1,
RP11-169L17.3, GGNBP2, ZNF556, CATSPERG, FBXW12, CEP95, RP11-153I24.5, PLEKHD1, DAND5, F2RL3, ZNF283, GTF2IRD2, BRDT, PSMD10P2, MRPS17P1, PLA2G2C, AC110926.4, RPS6KL1, PCDHGA8, ZNF382, MILR1, RP11-644F5.10, EVI2A, NMNAT1, C8A,
CABP4, AP4S1, KIAA0586, BEND2, RHBG, SPACA6, GALR1, CEP164P1, EIF3EP2, SRFBP1, CASP16P, KIF14, TMEM213, RP11-270M14.1, OGFOD1P1, SLC19A3, ZNF225, AC093826.1, TMEM266, RP11-307A17.2, RP11-745A24.1, SLIRP-OT1, FFAR4, TPR, UBE2Q2P2,
RP11-1264N5.1, PTBP2, KIF23, CTB-88F18.3, WFDC8, CATSPERB, ZMYM1, PTPN2, COL28A1, CLK1, CA5A, GTF2H2, ZNF169, FRRS1L, CTB-159G17.4, BNIP3P28, LPIN1, MORN3, ZCCHC8, SLC11A1, KLB, SPC25, GPALPP1, ZNF44, SEPTIN14,
CTB-50L17.14, NYAP2, MAPK8, LILRB1, CDH18, SLC26A8, ZNF766, CTB-159G17.3, USP47, BTNL9, CEP128, MINAR2, RP11-153M7.3, ZNF506, ZNF587, HELLS, IFT81, RP11-624J6.2, DYDC1, RP3-472M2.2, RP5-1000K24.2, SEPTIN14P12, TVP23C, AL596220.1, AC007347.1,
SEC14L4, CEP76, EPC1, TERB1, USHBP1, FBXO24, SLC28A2, WDR97, CTCFL, GYG2P1, TMEM67, LPAL2, RP11-229P13.2, SLC25A16, SIDT1, C1orf54, PTGES3L, SAG, AP006285.1, AP006285.2, TIAM2, ZNF549, STAM2, UTP11, ZNF844
